Disease: Squamous cell carcinoma of the nasal cavity and paranasal sinuses
Species: Homo sapiens
Database: Orphanet rare diseases and associated genes
Description: A rare head and neck tumor characterized by a malignant epithelial neoplasm most commonly arising in the maxillary sinus or nasal cavity, occurring as a keratinizing, a non-keratinizing, or a spindle cell (sarcomatoid) type. Patients may present with nasal obstruction, epistaxis, rhinorrhea, swelling, or (at more advances stages) with facial pain and/or paralysis, diplopia, and proptosis. Patients with paranasal sinus tumors present later and at a higher stage than patients with nasal cavity carcinomas. Risk factors are smoking and industrial exposures. High-risk HPV is most frequently associated with the non-keratinizing type.
Identifier: ORPHA:500464
Parent terms: is a Squamous cell carcinoma of head and neck

Associated genes (3):
- PTEN (phosphatase and tensin homolog): disease-causing somatic mutation(s), PMID:11801303
- TNFRSF10B (TNF receptor superfamily member 10b): major susceptibility factor, PMID:9721831
- ING1 (inhibitor of growth family member 1): disease-causing somatic mutation(s), PMID:10866301
